Set: WSUDLCL2
Species: Homo sapiens
Database: Enrichr library ARCHS4 Cell-lines
Set type: genes most highly and specifically expressed in a cell line or tissue across uniformly processed public RNA-seq samples
Resource: http://amp.pharm.mssm.edu/archs4

Genes (2395):
BASP1 TUBB4AP1 QPCT RPL6P25 CREM SLC25A5P2 HTR5BP RPL32P31 MPRIPP1 YWHAZP6 CORO1A ABR HMGN1 WNT6 EEF1DP4 NODAL LPIN1 IRF8 BNIP3P17 SYPL1 GAPDHP63 SLC22A13 PAK2 RPS12P28 NUDT7
JAML MROH2A KCNH3 SNX10 RASL10A RPL32P1 BRI3BP MTCO1P42 TCEA1P2 FAM220CP ATF4P1 ENSAP3 ARX SYNE2 GLI1 NIPSNAP3B TPRKBP1 HCG22 RPL29P7 MYO1G RPS4XP7 IKBKE ATP8A1 DAPL1 EEF1A1P34
RPSAP54 ADAM8 ZFY VILL ATOSA ANKRD33B AICDA RPL19P11 ANO9 EIF2S2P4 DHFRP1 HIC1 ATF4P2 RPL7P2 GAPT MMP9 DUX4L50 RPS6P16 CPNE5 RPL10AP3 KCNQ5 CCND3P1 MTND6P3 CHRNA6 EEF1B2P2
ZNF835 HLA-DRA MICAL3 SRP54-AS1 HSPA12B MTCO3P29 RPL21P12 TUBB4A MAST3 KCNMB4 SETP20 CEP170P1 HMGA1P1 CYMP RPL35A ZCCHC18 ZNF492 NLRP4 PMS2P9 RPL34P31 TPT1P9 TYROBP RPL17P1 NFAM1 MS4A8
RPSAP45 TIGD3 TNFRSF13B TUBA4B KCNH4 SERTAD4BP CXCL11 RPL32P33 RPL10P5 ZNF831 MCOLN2 RPL9P18 TESC DRICH1 CNR2 TIGD4 OPRL1 SUMO2P19 OR7E55P RRM2P3 ALDH5A1 EIF2S2P3 ZNF804A HMGN2P8 BCL11A
INPP5D LRRC56 SYT11 DNMT3L RPL27AP5 NEXN IL9RP3 RPL18AP16 KAT2B RPL36AP10 EEF1A1P7 IRF5 RPL21P67 HSPA8P7 DENND10P1 RPL7L1P11 OR4C6 RPL7AP6 RPL7P8 CPLX3 FFAR3 DRC10 FAM181A NRGN RPSAP47
DENND5B RASGRP2 NFATC2 UQCRHL HMGB1P5 GPR174 RGS20 CACNG5 PSMB8 P2RY13 BIRC3 PARN PAICSP4 ARHGDIB RPSAP31 SELPLG SLC2A6 IGHG1 CDK14 RPS4Y2 VWCE HCG4P11 ACTBP9 TCAP RPL23AP18
P2RX1 NT5CP1 TESPA1 HNRNPA3P5 ENAM HLA-J KCNMB2 RPSAP25 GOLGA8B ANKRD36BP2 PPP1R16B NCR3 RPS23P1 RPS29 IGSF22 PIP4K2A RPL7AP7 GLRXP3 HMGA1P5 RPSAP41 RPL9P3 RPL12P19 CFAP119 RHOQP3 NPIPB6
COL4A3 MICAL1 RPSAP39 RPL4P1 RNF126P1 MAST2 RPL21P4 FGD2 SLC9A3P3 MYO9B ELOCP19 DCN BCORP1 RPS2P48 CCDC54 IFNLR1 TUBBP8 CCM2 HMGN1P35 RPS20P25 RPS2P55 MYO9A RGS2 TMEM235 HNRNPA1P5
ATP6V1G3 PP2D1 LGALS9 CIR1P2 CYFIP2 OR1B1 LZTS1 KLRC4-KLRK1 HLA-DRB2 RPL34P34 ZNF287 HOXA1 GAPDHP23 RPL37P15 PABPN1L PCDHGB1 RAB4B-EGLN2 PRAMENP ZNF730 HLA-DOB STAP1 IFFO1 EEF1A1P27 SMIM18 GBA3
EEF1A1P1 APH1B TPT1P4 CDC42P6 RPL5P29 ESPNL BTF3P15 PLCL2 KLHL14 SRP9P1 CD70 DNAJA4 IGLV7-46 RELL2 FBXO10 RGS1 RPL23AP41 ST8SIA5 RPL13P12 MTCO1P22 LEKR1 HLA-DRB5 LMO2 GPX1P2 SDR42E1
ATP5F1EP2 RBBP4P2 FBXO44 MTCYBP18 MTCO3P13 KATNAL2 RPL23AP83 IGHM USP9Y SYBU RPL23AP38 DISP3 PACSIN1 GCH1 CCL3L1 TNP2 MTND3P23 RPL31P12 HNRNPKP4 CNR1 GUSBP5 NSRP1P1 JCHAIN IGLV1-51 RPS7P15
ELL3 EIF4BP9 KLK14 MRPS31 ICOSLG DTX1 GSX2 IGHG2 TBC1D1 IMP4 TEC KDM5D ACP5 NEK6 DTX4 APOBR CACNA1F ZDHHC4P1 NAP1L1P2 NPIPA3 ERCC2 RPL7 R3HDM2P2 IL12RB1 TNFRSF18
RPS4XP6 AKAIN1 RPL35AP21 HNRNPA1P60 PABPC3 RPL35P4 PCDHGB6 GNAI2 MRPS36P1 GPR31 OR5B21 RPL36A-HNRNPH2 AGBL2 CHL1 AVPR2 HNRNPA1P12 MTRNR2L3 PSMA8 STRBP DMRT1 CRACR2A PEBP1P3 RPL23AP55 FAM90A1 NT5M
RPS3AP44 NT5C3AP1 ADORA2A PILRA SNRPGP2 TMIGD3 ANKRD44 HSPA8P8 EDEM1 BICD2 NFATC4 ABHD17AP3 EEF1A1P14 DNASE1L2 PTPN7 LRRC37A15P ELK2BP RPL35AP ICAM2 RPL23AP97 IGLL1 RPSAP43 UBE2SP1 HNRNPA1P47 SAXO2
TRAF1 RASSF2 RPS26P31 DBIL5P OR13A1 PRKD3 LDHAP5 RPS10P16 RASA4DP FCRL1 CAB39L RAPGEF5 GPX1P1 ITGB7 SMDT1 RGL4 ZNF491 RPS7P14 PHB1P15 GAPDHP1 STK10 COTL1 STAC3 LRRC37A9P MZB1
PRELID1P1 ARHGEF33 IGLL5 RPL37P3 ZNF137P RPL24P2 RGS14 ZFAND4 RPL7AP14 IRAG2 RPSAP50 TDRD1 DNAI7 FCRL5 GRAP SETP3 RPS2P32 PKD1L1 RPL5P12 ARHGAP4 NEK2P4 SLC22A7 TMEM108 LDHAL6B SP140
CD22 PDCD5P2 HTR3A ERMN ACTBP6 NHLH1 RPL10P15 CD244 HACD4 PRKCD BTK LDLRAD4 PARVG ATG9B CD69 RPL21P107 VAV1 PPIAP22 FBLL1 UBE2F-SCLY EIF3LP2 ATP6V1G2 KRT18P63 GOT2P2 RPS17P2
SIGLEC10 NPM1P33 PRDX2P2 CYB561A3 PSD4 GPR82 TUBBP1 ARHGEF7 ZNF763 EEF1A1P15 ZDHHC11 TPM3P8 DPEP3 ANTXRLP1 USP12 CDRT15L2 COL9A2 GSTM1 NR1I2 KIAA0930 RPL21P42 RASA4CP KCP SOWAHD TPT1P3
CAPN3 EEF1B2P6 EFCAB9 RBBP4P4 RPS3AP12 FCRLB MACC1 ST6GAL1 RPSAP69 IGHE FNDC9 GAPDHP66 RPL7P48 LRRK2 RPL7P27 HLA-DPA2 RPS15AP11 RPSAP2 SOCS5P4 RPL3 BATF BORCS8-MEF2B SAMD7 HNRNPA1P69 DRC9
OAS2 DEGS2 APOC2 IKZF3 HNRNPA1P38 RPL37P23 PARM1 NSG1 RPL10AP2 MYRFL MMP7 RPSAP3 CRIP3 ACAP2 ZHX2 SEPTIN7P7 EXOSC3P1 FAM53B ITPR1 KCNK7 ILF2P2 RPS7P6 XPO6P1 SLAMF1 MED12L
RPL7P12 PRKY AANAT ACTG1P14 RPSAP11 FKBP4P6 IKZF2 MYBPC3 HLA-DQA2 FAM106A TBC1D3P2 CNN2P4 RPL7P11 MS4A12 NOXA1 LTA SSH2 ORAI2 RPL7AP31 SLC7A13 RPL8P2 EEF1A1P17 TUBA4A GLI3 MFHAS1
GLYATL1P1 ARPC1B SLC25A5P6 AGGF1P2 LRRC14B DLGAP3 DNAJC10 CNN2P9 BMF CEP19 MTND4P12 CSRNP3 CNN2P1 PPM1K STK24P1 RPS2P24 RPS15P5 ITGA4 EVI2B RPL37P6 SH2B2 FCRL2 DDX50P2 IL9R HNRNPA1P27
DUSP2 CERS4 NAP1L4P3 LAMB4 BACH2 RPL23AP37 SLC2A5 PARD6A FGF14 DGKA RPS2P4 UBE2O HMGB1P8 PIK3CG OR10AB1P RSPH14 PTPRVP CDKN2D RPL21P71 LDHBP2 HMGB1P10 RFTN1 CD40 TNK2 EEF1A1P28
RPL5P10 CAMK1 FOLR2 RPL3P8 IGKV1OR2-108 SOX30 GAPDHP69 KCNN3 SYNGR2 PPIAP9 VDAC1P3 ACTG1P11 REL NIN EIF3H RPL3P5 TBC1D22A RPL35AP30 RPS7P10 RPL17P25 CTRL CD180 HNRNPCP6 PLEKHF2 LINC00266-2P
AMFR AIF1 RGS8 GPR132 LPAR5 PCDHGC5 HORMAD2 ACTG1P21 FAM81A MSI2 KRTAP5-9 RPSAP51 HMGB1P1 ZNF439 RPL4P6 RPS9 SLC9A5 SUPT16HP1 HNRNPKP2 MTCO2P12 HNRNPA3P12 ACADM RPL30P4 SLC25A42 SLC25A2
ZNF816-ZNF321P TFEC CTSS ZNF878 RPS3AP25 RPSAP29 LIPE IGHA1 SPDYE17 PTGS1 CENPUP2 RPS3AP30 VWA2 MS4A1 SNX19P3 PRKXP1 BLNK LIMD2 CXCR5 HLA-DRB1 IGHD RPSAP42 AK3P3 CYP39A1 TPT1
AGAP2 SNX19P2 NXPH4 SAMHD1 ATP13A4 PTTG2 NHLRC4 BPNT1 MTMR12 RPL12P33 IPO8P1 RPS27P25 CCNL2P1 DCAF13P1 SRP68P3 PPIAP33 HNRNPA1P49 OMG STPG3 SPATA25 HMGB1P9 SETP9 MCUB ENPP3 TCF3
POLR2J4 RPL3P10 RALGPS2 CMAHP GAPDHP40 ARHGAP9 RPL23AP96 RDM1 BDP1P RPS7P8 SLC16A6P1 SPNS3 NEURL2 RPL18AP7 CYCSP39 NLRC3 HMGB1P36 SNRPFP1 KRTAP4-11 RBBP4P3 SYK EIF4BP8 SEPHS2 RUNX3 KIAA0319
KIF4B RPL23AP69 RPL34P22 P2RX5 TEX21P NONOP2 SNX20 TLR1 RAB9B STK17A ACAP1 TMEM156 CUBNP2 TMC6 ZNF837 RPL6P7 RPL17P43 TBX21 ARHGEF1 TREX1 RPSAP9 TNNT3 HOXA6 PIK3IP1 SBF1P1
CAPN11 SELL TTC24 MAPK10 NRROS SLC5A10 RAB11FIP4 CCR6 ODF1 ASS1P1 CRHR2 MAP3K7CL RPL7P51 CHKB-CPT1B ETV7 RPL23AP65 CAMP HSD17B7P2 TTC21A SWAP70 FRG1EP SCN4A ECM1P1 CCL3 BMP3
CD1A RPS20P2 SMAP2 CCDC144A EEF1A1P24 GPR45 SIT1 CD72 IL4R CICP18 EEF1A1P42 SLC9A3 NEK9 PROB1 ARHGAP25 NGLY1 RPL7P5 RPL32P29 TUBB3 TMED8 TRIM43B PMS2P4 MYADML2 EEF1A1P3 IGLC2
CYTH4 HTATSF1P2 HMGA1P8 CHCHD4P3 NEIL1 BTBD6P1 CYP2D7 IL4I1 LRRC4 PHF21B RPS7P9 PDE1B TNF TMX2-CTNND1 NLRC4 EGR4 DLL3 SPDYE18 RPS3AP14 PIF1 RPL10AP6 TLDC2 PPIAP7 KREMEN2 FAM197Y8
HAUS6P3 RAB33A RASSF5 RPL19P21 HMGN1P11 EBLN2 RPL7AP4 LILRA4 SNX22 RPL7AP58 EEF1B2P4 EIF3FP3 RPL23AP59 HCAR3 RAB11FIP1 CCL4 PIANP RPSAP21 RPL21P2 LAT2 NPM1P23 LGMNP1 ANKH RWDD4P1 EML6
NLRP11 RPS11P7 LAX1 EIF4E1B RRAD PPP2R3B RIPK3 IL21R RPL5P8 MSANTD1 ZNF610 GNG2 TPD52 XYLT1 RPL7P36 WAS ABHD17AP1 RPL26P3 HLA-DPB1 RPL37AP8 TLR6 ARMC10P1 RPSAP74 RPL5P25 RPS2P52
RPL5P9 SEMA4A RPS3AP47 KCNAB2 ZNF385B RPL15P18 NCF1C RAB39B EIF3EP1 EEF1A1P36 ST13P15 HMCES PPIAP23 ATP5F1AP3 FES RPSAP14 EIF5AP2 NPIPB9 HLA-G COL4A4 PTPN22 MYOT USP7 PNOC NAPSA
CD1E SNX29P2 ILDR1 HNRNPA1P71 LTB RPL13AP7 IL10RA HLA-DRB6 KYNUP2 MOB3A VSIG2 EEIG1 CARMIL3 SKAP2 HNRNPA1P26 MBNL1 TCP11 LY9 PPIAP6 SNRPEP2 LINC00265-2P BNIP3P41 RPL7P52 PFN1P9 CCDC88A
CBX3P9 RPL12P26 MFNG CTBP2P4 RPS7P5 CLEC4A LY86 LAP3P2 AXDND1 FFAR1 RPL30P5 RPL7P33 ENHO XRCC6P4 LILRB2 BNIP3P1 KCNA6 PYY2 CDRT15 ADAM23 ARHGAP15 CXCR4 RPS5P3 RPL7P20 B3GALT4
HSD17B7P1 RAP1A MYL2 INA RPS27P15 SNCB NRIP2 LCP1 CYTIP RPL12P6 COPZ2 RPSAP17 SAP25 CHRNB2 CD38 ST13P13 SLC25A24P1 P2RY12 CCDC69 AK5 CD3E SYT17 HSPA8P5 WDR88 IGLV4-60
UBA52P6 ANKRD7 RPL23AP75 MIXL1 PRPSAP2 RPL12P2 WNT1 CA15P1 XPOTP1 GPBAR1 HMGB1P37 DEF8 MAJIN SQOR RNF175 TMEM86B ADAM28 DUX4L26 IDS NUDT1 TMEM63C ARHGEF6 TRDV3 COXFA4L2 ACTG1P24
KLHDC7B BMS1P15 ACTBP2 TNFRSF14 FCRLA RPL7L1P1 HLA-DQB2 PLEK RPS19P1 RPL7P13 CFAP126 RHBDF2 TPCN1 RHOH NPM1P6 RPL7AP30 KCNJ1 CHCHD2P8 FAM209B ZFP3 CYP2D6 RPL7AP71 F8A3 RPSAP4 CROCCP4
BEND3P2 ERICH6 AK4P3 ADAMTS7P4 ARHGEF26 ATXN10 RPL18P11 CD80 ATF4P4 RPS4XP14 TSKS EID3 MEF2B PDLIM2 OACYLP H2AZP3 RPL22P18 CSF2RB EEF1A1P30 LEF1 HLA-DOA PDE7A CRIP1 RPS10P18 RPL13AP23
DDN ANP32AP1 RPL3P3 PRDM15 TRIB2 GLRA2 IGLV6-57 FAM197Y6 RPS26 EEF1A1P2 LHX3 NIPAL4 HNRNPA3P8 PLA2G10 GPS2P2 TIFA STX11 LY75 EAF2 RPL21P126 PPP1R14BP3 ZKSCAN7 RPL36AP40 ZNF296 RPL19P13
EEF1A1P38 PALD1 RPS20P24 LYPD6B RPL7P24 HNRNPA1P32 HNRNPA1P64 RPS2P28 HCK RPL7P6 RPL5P34 DTX2P1 SLX4 ADCY4 SMIM19 ACTR3P2 HNRNPA1P36 CD27 SERPINA9 EIF4EBP3 PLCB2 DLEC1 LRCH3 RPL7AP60 PEBP4
FAM91A3P MS4A4E BCL2 RPL35AP19 RPL4P2 GFI1 RGS18 RPL37AP1 TRIM34 ITGB2 RPL5P24 ZNF860 C1DP5 GUCA1A EEF1GP8 HSPE1P3 NRN1L TRAV36DV7 STK17B PFN1P6 ATP1A3 TRPV3 TICAM2 DDX4 GABRB2
PSMB10 KCNH8 PXK AFF2 HNRNPA1P70 SLC25A47P1 TNFRSF13C UBE2SP2 PLEKHG1 CPNE3 CELF2 CACNB4 LCT POU2AF1 PABPC1P10 RMDN1 RPSAP57 CCDC85A DUX4L34 RPL9P31 SLC1A1 S1PR2 LRP5L CORO7 BTF3P8
NCKAP1L TTBK1 KLF2P2 CHCHD7 RASGRP3 RELT ZPBP CD83 CHI3L2 CHCHD2P9 STX7 TBPL2 GPLD1 CMTM2 STIMATE-MUSTN1 INTS4P2 ACTBP1 KLK1 CORO6 RPSAP28 GALNT14 ATPAF2 GRHPR MCCC1 UMODL1
RPL12P32 SLC12A5 RPS16P8 RPL23P11 INTS9 DENND3 FGD3 RPL32P34 OSBPL3 UBBP1 CNTF POU2F2 ZGLP1 SPN RPS4XP22 MTHFR CRYBB1 TRAF5 BTNL9 SPMIP6 KLRK1 TMSB4XP4 MAST1 ZC2HC1B ELF1
HNRNPKP1 STIM1 SUMO1P3 URGCP-MRPS24 ABHD17AP5 RPS8P3 RPS4XP18 RPSAP49 TLR7 RPL5P27 COX4I1P1 TMSB4Y GPR18 IL16 RPL7P15 ADPRHL1 ARPC2 NPM1P52 DMRTC1B FGD5P1 RPL13AP25 ITGAL RFPL4AP1 MGAT3 DUX4L37
SUSD3 HMGN2P20 PDK3 SLAMF7 RPS11P5 SUMO2P7 STK38L BIRC7 RPL21P127 TLR9 PTBP1P TMEM131L RASL11A HNRNPA1P42 LRIG1 SYNGR1 TOX CD74 MYL11 RPSAP18 RPL3P7 PRAC2 PCDHGA12 HENMT1 CDC20P1
RPL7AP8 SEPTIN1 LDHAP4 PGAM1P7 TCIRG1 RPL12P9 CPEB3 RPL3P1 RSPO4 ARPP21 PRUNE1P1 TSTD1 LINGO3 MAP2K1 FOXO1 TCF4 ATF5 UCHL1 GFRA3 WDR45BP1 TSPAN18 CTAGE7P CMPK2 CRB2 FAM86HP
KMO EEF1A1P33 HSFY2 SSBP2 KLHL10 LRRC32 ANGPT4 PHB1P9 EEF1GP2 GCNT1 RPSAP46 SH2D3C CERKL GAPDHP32 LGR6 FGD6 PPM1M TREX2 RPS2P7 UBR7 RGS9 USP6NL KCNAB3 ATP2A3 ADCY3
CDK5R2 SEPTIN7 ST13P5 TPTE2P5 RPS15AP1 MIDEAS EIF4BP7 RPL21P132 RPL17P20 LRRC10 SHISA8 ERP27 CACNA1C KRT8P46 EIF5A2P1 NAP1L1P1 OR7E7P HLA-DMB RPL7P32 TLR10 EEF1A1P10 PLEKHO2 RPL7P47 PM20D1 TPT1P6
SLC7A3 GLCCI1 SPINK2 RPL27AP RGS17P1 RPL3P12 STAU2 RPL17P22 EFCAB8 RPL5P26 RPS4Y1 STOX1 SPDYE15 SPOCK2 GALNT8 COX5AP2 NLRP13 ANKRD13A ST13P18 RAB25 RPL13AP2 RPS3P6 RPL17P26 RPSAP10 RPL5P35
RPL12P39 POU4F1 HNRNPA1P56 HLA-DRB4 PFN4 PKHD1L1 PABPC1P2 PTPRCAP RPL23AP3 RPS26P55 GPC4 CYCSP45 PKMP3 CCDC88B RPS4XP16 RPL10L PTAFR DMRTC1 RPL27A FOXL1 RPL7P50 TIMCCP1 CICP17 CLLU1-AS1 NAP1L1P3
SH3KBP1 EBF3 GLYATL1B TXLNGY NALF2 RPL7P56 RPL35AP3 TMT1A PVRIG2P UBQLN4P1 DCK RSAD2 KLHL6 E2F5 SYNRG TREML4 TRIM9 IGBP1P3 GAPDHP74 RPL23AP57 CDC42P4 CX3CR1 HMGN1P26 ADCY7 KCNIP2
SLC25A34 RPS2P2 TTC9 SLX9P3 KCNK12 MYBL1 VPREB3 RBM38 SPDYE12 MTND4P9 DLG1 RPL21P17 ESR2 C10orf143 SSTR3 BCL6 RPL7P18 PGAM2 SLC23A1 HSP90AA6P ARHGAP44 HSH2D GTF2F2P1 CUZD1 PGBD4P3
DEF6 RPL3P6 MME ZNF395 BTNL3 HOXA2 EPS15L1 FYTTD1 FCMR PARP1 ZAR1L RPL22P19 DBNL TRIM61 CMTM1 IGHV5-78 ITIH4 HNRNPA1P45 SNX29P1 USP2 RPL6P30 EVI2A RASA3 KRT8P30 BEND5
RGS13 ACTG1P19 CCT6P2 CICP8 RPSAP32 GAPDHP31 SPAG8 B3GNT7 LHPP FLI1 RPL23AP6 RPL21P131 RPS3AP49 MFSD2A SYNE1 HSPD1P1 PCDHGB7 TMEM200A TMEM163 RPL21P39 PDCL3P4 TRDC GNGT2 TAS1R3 UNC93B3
RPS6P7 GAPDHP58 SMIM35 RPL21P11 TMC8 MS4A7 AKR1B1P4 TBC1D10C CCL3L3 COL24A1 RPL35AP32 DAPP1 FAR2P2 PHLPP1 NUDT18 RNFT1P3 GNA13 GPR55 LACC1 NOL4 TEX12 TNFRSF4 RPL21P66 CFAP58 MFAP1P1
TNFRSF17 SEC31B OR7M1P EEF1A1P4 HLA-DQB1 RPL7P1 HVCN1 DBF4P1 SERPINB9 SPI1 NCR2 RPL6P8 ITPKB CCDC28B EGR3 TMA16P1 ZNF581 CACNB1 RPL7P44 PCDHGC4 MRPL30P1 PABPC1P4 CTAGE11P AURKAP1 A4GALT
JSRP1 EEF1GP5 RPGRIP1 TCP1P1 HTR2B PEX6 NUGGC LOXL2 TUBA8 TRIM43 ANKDD1A GGT2P UPK3BP1 TXLNB NCF1 CIMIP2B FCHO1 ENTPD4 ZNF141 RPL30P3 GAS7 MICU3 PPP1R3F AKAP13 RPL5P28
LAPTM5 MBD2 PPIAP14 HIGD1AP10 CUX2 ATP10D RPS3AP22 SUGP2 TRAC RPL21P1 RPSAP66 SLC6A16 UBE2NL SINHCAFP1 GCSAM IZUMO2 RPL7P26 LRRIQ4 NPBWR2 BTF3P5 NPM1P42 BEST4 COX6B1P4 IL2RG RPS27P14
RPL6P21 ITSN2 PSAT1P1 MRPS18AP1 LY75-CD302 CARD11 RPL22P22 ZNF572 RPL5P23 MTMR8 DOC2GP LIMS2 EEF1GP4 RSL24D1P11 NPAS1 TNNI2 BICDL1 RPSAP63 MYOM2 TRBV29OR9-2 INPP5J RPSAP1 IL2RA ADAP2 RPL7AP38
CBLN3 RELB NPM1P36 IGKC GNRH2 RYR1 HLA-DQA1 GIT2 COX7BP1 IFI16 EMB FTCDNL1 IL17B HMGB1P28 ENDOU RPL5P33 UCP2 PAG1 BNIP3P24 NKG7 DNM1P38 TRAPPC6A ANGPTL6 ADGRG5 TCEA1P1
ZNF671 RPL34P33 NBPF4 RASAL1 BANK1 PIPSL HMGN1P38 NME1-NME2 GDF7 EVL TCEA1 GTSF1L WDR82P2 HMX2 MAP4K2 BLK PTDSS1 RPL19P20 PSME2P2 UVRAG CLECL1 ASMT CAPN14 RPL23AP26 IPCEF1
EYA2 AIM2 EGR1 SCIMP CEACAM21 RPL19P18 TRIM43CP SNRPCP3 ARL14 GPSM3 GPX7 RPL7AP66 MKNK2 S100Z CCDC17 RHOBTB2 HNRNPA1P21 MEF2C TSSK6 FAM24A ACTG1P2 ATP5MC2P4 HNRNPA1P23 HNRNPA1P41 CCDC25
RPS10P5 KLRC4 ACRBP GCHFR SEL1L3 SMIM20 SETP4 H3P12 UBE2J1 ASPHD2 FBXO16 UCP3 CD1C TUBB3P1 EEF1GP7 CPT1B PGAM4 SLC4A9 BTNL2 HMGB1P20 RPS7P7 EIF4A1P10 MSR1 TMA16P2 NFATC1
PARP10 RBBP4P1 SLC35D1 DUX4L27 FERMT3 SATB1 GPR68 PSMA2P3 XKR6 HNRNPA1P30 PDCL3P5 MCM4 PKIG APBB1IP ARHGAP30 CDK2AP2P2 BTF3P4 ELOA2 HMGB1P29 RPL17P41 RPL23AP44 LDHAP3 WDR87 PRCD HCG4P3
MAP2K1P1 ACTR2 PURG BCAS4 MYO3B ASB14 PHYHD1 RPS3AP50 GOLM2P1 MTMR9LP EBF1 CIITA ACSL5 VNN2 MPPED1 OR7E33P HNRNPA1P62 EIF3LP1 UBXN10 BNIP3P11 RPS26P54 PABPC1P1 ST13P4 ASB13 POLRMTP1
NFKBID FAM218A RPL35AP26 ICAM3 TMEM38A CUX1 PNPT1P1 CDCA4P1 GABRR2 RPS3AP39 MTCO2P22 EEF1A1P16 IGHG4 WNT10A TSPOAP1 RPL7P23 ST13P3 KIF21B FHOD3 KASH5 CDRT15P1 MCTP2 CD1D EEF1GP3 PPP2R5C
MAP1LC3B2 NPPA PCED1B EEF1A1P22 HLA-DRB3 JAZF1 RPL13AP3 RPL5P22 RAC2 RPL5P31 GFOD1 LETM1P2 RPL5P11 GTF2IRD1P1 MRTFA FTH1P24 FBXO41 TPI1P2 BIK NRADDP RPL5P18 P2RY8 SRP68P2 UBE2L5 NLRP7
RPL23AP31 CD34 MTCO1P53 DGAT2L6 CEND1 DEPTOR BDH1 ZPBP2 RPS12P26 RPL23AP14 EEF1A1P29 P2RY10 PVRIG SINHCAFP2 FAM167A GH1 RPL7P61 GMFG VAMP1 PIK3CD AGGF1P1 DENND1C FAM117A SLC17A9 DHX40P1
OAS1 PPY2P ASLP1 RPL21P41 PTPRT TXK DOK3 RPS6 DPEP1 IGHA2 RABGAP1L ASS1P12 ATP5MC2P3 CXXC1 MAP4K1 FAM153CP NOXRED1 LPXN CLDN23 RPS10P2 NPM1P25 FSD2 GOLGA8S ADRA2B PTPN18
PBX4 RPL12P38 CPXM1 YY1P1 PGK1P2 GAPDHP68 SCN3A C1QL3 CASR ITGB1BP2 ELMO1 PRKACB INCA1 RUBCN ALOX12B GLYATL1 RPS3AP5 CD19 RPL12P8 GNB3 GOT2 GYPC FAM107B PPIAP32 RPS24P8
EEF1A1P12 RPL29P23 RPL12P13 JAK3 LRRC25 CNGA4 RPL5P1 NPIPA2 TRIM46 PDE6B TUBBP2 RPL12P27 FAM186B UBA52P3 HMGB1P17 BCL7A PARP4P2 SCML4 CD86 BTG2 IFNL3P1 DDX3Y NPM1P8 KLHL3 CBFA2T3
RPL7AP33 CCDC154 GATM FAM106C RPS15AP32 PRDM2 LMAN1L SPIB RPL7P42 PCDHGC3 ACTG1P23 RPL23AP43 PFKFB1 SPECC1L-ADORA2A ARHGEF37 ZNF402P NACAP5 CDO1 LRRC18 SLC25A6P2 GOLGA2P2Y PNKD ZNF890P RAC1P2 TREML2
WASH4P METTL8P1 RPL10P1 EPSTI1 RLN2 HNRNPA1P67 RPL12P18 PCOTH PTK2B ALOX5AP CLEC2D MS4A14 FCER2 ZNF318 ACKR4 NENFP1 RPS20P5 HLA-DRB8 PPP3CC RASAL3 PSPHP1 EEF1A1P8 CACNA1S RARRES2P4 EGR2
PRKCE EEF1A1P25 TBX10 CHIT1 WIPF1 EEF1A1P26 MARCKSL1 SPDYE2B TAGAP RPL21 RPL21P10 CTSH NIP7P2 PCDHGB2 ETS1 FMNL1 NCF1B RHOQP2 SOCS1 ADAM19 KCNC3 RPL7P59 RPL5P32 PASK RAB30
TMEM229B FNBP1 TFAP2E EIF1AY HSPA8P1 TPT1P2 EEF1A1P11 ALOX5 RPL14P5 CCL17 CCDC197 SLC25A27 PCDHGA4 ABI3 PTCRA RPL7P37 PROCA1 DNMT1 MAP1LC3A RPS2P46 TSPAN33 RPS7P1 IZUMO4 HCLS1 RPS19P3
PAX5 RPL15P20 TEX29 HLA-DRB9 UTY FBXO43 MAP3K8 VWA5B2 ACTG1P12 LDHAP7 WARS1P1 RPL7P19 CLEC17A RPL21P7 CD53 HLA-DPA1 CICP22 CD79B KCNK13 DENND6B MTCO3P44 GMIP MYBPC1 DOCK2 SEPHS1P1
PTPN6 TNFSF8 POU3F1 ZNF826P MYT1 ADORA3 RRN3P2 PLXNC1 TMEM121B CHRNA10 ENTR1P1 DNAJA1P2 RPL13AP6 PCDHGA11 ZNF90 DPRXP4 SLC25A52 TCL1B RPS7P4 HNRNPA1P35 BEND4 TMEM240 DNASE1 CD82 ATP4A
CPT1C RPS18P13 ASIC3 HNRNPKP3 FRAT1 TCL1A EVPLL RPL5P3 BTF3P10 GOT2P3 RPS4XP13 LYN PTPRC ABCA12 NUDT11 DCLRE1CP1 RPL29P12 ARL11 MEI1 TOP2B RPL3P9 PPIAP13 FCRL4 KYNUP3 NPM1P22
WDFY4 BCL2L11 FCGR2B STK4 ZC3H12D HUS1B RCSD1 FAM209A CENPCP1 GNG3 SOAT2 RPL12P12 DGKD ASB2 HNRNPA1P20 ABHD17AP4 GSTM5 GRM2 RPL15P3 VGLL4 PLEKHA2 RINL NTNG2 CNTRL HNRNPA1P57
HLA-DMA RPS17P5 CYRIA SLC15A3 MILR1 EZR ZNF418 SLC43A2 ASTL MTND5P10 ANKLE1 PCDHGB9P AK2P2 DLG2 IGHG3 SHISAL2A ACTN3 SLC37A1 TRIM22 PRR29 KBTBD8 SLC25A5P3 CALHM3 ST13P6 CD37
RPL7P58 PIGHP1 SH3BP1 RPSAP7 TERT NANOGNBP2 GPR152 SEPTIN7P9 SMIM14 PRM1 RPS15AP38 CD5L EIF4A1P4 SLC7A7 BCL2A1 FGR PCK1 CATSPERQ COX5BP7 PRM2 SNURF RPL7P16 DOCK8 HMGN1P28 ATP5IF1
HDAC1 SORL1 PIK3AP1 PHACTR2P1 PDE4A PMS2P5 TBC1D3K ANKRD34A FABP5P11 USP32P1 PYCARD KRTAP16-1 PMS2P7 OR2C1 EMBP1 ZPR1P1 PLD4 CD247 THAP8 PPIAP11 PCDHGB8P MSMP SYVN1 RGS10 THEM5
CCER2 MYO1E PDGFD PTMAP4 PPIAL4C SUSD6 TUBB8P6 RPS8P10 SIPA1 NOC2LP1 HMGN2P31 BFSP2 PPIAL4F MTCO1P2 IGLV1-50 STAT6 GRAPL TDRD6 SNX8 HNRNPA1P2 IKZF1 NAPSB ACSF3 SPCS2P4 FAM167B
HSPA9P1 RPL15P21 NLRP3 LCK ZNF534 RPS23P9 PPIAP26 MAP10 CCDC88C FMO4 CD48 PHOSPHO1 SGCA ALG1L10P PJVK CCL4L2 MTND4P35 RPL21P111 TAOK3 RLN1 HNRNPA1P34 SELENOT ATP5F1AP2 NAT1 RPSAP19
CYCSP34 RPL7P38 HDAC9 LYL1 HSPA8P9 BTLA ANTXRL POLD4 DENND2D USP44 COLQ PDZRN3 AKAP3 EEPD1 NEUROG2 RPS4XP1 GPR34 ADA RPS26P28 RPSAP61 PTP4A2P1 RPL21P18 CD84 N4BP3 IGLL3P
RPL5P17 RPS3AP4 ARHGAP45 TMEM255A RPS3AP43 TREM1 TRANK1 CCDC78 VOPP1 SERP2 PI16 SNN FNDC1 TBC1D27P RBMXP2 RPS20 RBM6 SCX PSMB9 RASGRP1 RPL10P3 RPS2P6 PHGR1 GGNBP1 IKBKB
FAM78A RPS20P10 RPL23AP39 EIF3LP3 CLEC18A FCRL3 HAPLN4 DDI1 PARP1P1 ITPRIPL1 RPS28 MPEG1 TRAF3IP3 SLAMF6 RPS6KA1 NACA3P RNF208 IFI30 RPL23AP48 EBI3 FAM111B SMIM45 CYBB TRIM38 DPF3
RPS12P21 PCDHGB3 IGHGP TMSB15B CARMIL2 APOBEC3G MYBPC2 PELI1 OVOL3 INKA1 RPS12P5 PTMAP2 GNAT2 RPS18P12 TPT1P5 NAP1L5 HCST BNIP3P22 CNDP2 AKNA RPL12P25 CRHBP IFI27L2 KIAA1549L GPR15
PSMC1P2 PRKCA TLR2 LY96 SASH3 DNAJC5B DNAI1 SNX5P1 EIF4A2P3 METTL15P1 HNRNPA3P15 SLAIN1 CILP2 RASGRF1 IGLV5-52 RPSAP8 TIPE2 SP9 HMGB1P3 GRK3 SNX29 RBBP4P5 GPR150 RPS20P14 NINJ2
MGMT CYP2A6 GARIN1A RPL7P10 GGA2 FAUP1 CTXN2 PARP4P1 RPL29P2 SLC46A3 NCF4 ALOX12P2 HNRNPA1P1 CYTH1 GPR65 TUBB8P1 LILRA6 RPS15AP40 RNF103-CHMP3 COL23A1 RPL12P10 BIN2 IL9RP4 GLYATL1P4 TESK2
RPLP0P11 TFEB LSP1 TEX22 TSNAXIP1 CD52 DPEP2 CD79A ACY3 SRP68P1 ILDR2 CPLX1 RPS24P13 C1DP1 LILRB3 RAB4B CHCHD2P6 HNRNPA1P39 MTND6P4 HNRNPA1P44
